Organism: Homo sapiens
Source: MSigDB 2026.2.Hs, Human Phenotype Ontology

Members (29):
- PUF60 (poly(U) binding splicing factor 60)
- PTCH1 (patched 1)
- ERCC2 (ERCC excision repair 2, TFIIH core complex helicase subunit)
- GTF2E2 (general transcription factor IIE subunit 2)
- FIG4 (FIG4 phosphoinositide 5-phosphatase)
- GTF2H5 (general transcription factor IIH subunit 5)
- DBR1 (debranching RNA lariats 1)
- CARS1 (cysteinyl-tRNA synthetase 1)
- FRAS1 (Fraser extracellular matrix complex subunit 1)
- MAU2 (MAU2 sister chromatid cohesion factor)
- RTTN (rotatin)
- MPLKIP (M-phase specific PLK1 interacting protein)
- GDF3 (growth differentiation factor 3)
- MYRF (myelin regulatory factor)
- ERCC1 (ERCC excision repair 1, endonuclease non-catalytic subunit)
- FAM111A (FAM111 trypsin like peptidase A)
- TARS1 (threonyl-tRNA synthetase 1)
- PAX6 (paired box 6)
- SHH (sonic hedgehog signaling molecule)
- STRA6 (signaling receptor and transporter of retinol STRA6)
- AARS1 (alanyl-tRNA synthetase 1)
- ERCC3 (ERCC excision repair 3, TFIIH core complex helicase subunit)
- CAPN15 (calpain 15)
- GDF6 (growth differentiation factor 6)
- VAC14 (VAC14 component of PIKFYVE complex)
- PTBP1 (polypyrimidine tract binding protein 1)
- MED13L (mediator complex subunit 13L)
- TCOF1 (treacle ribosome biogenesis factor 1)
- RNF113A (ring finger protein 113A)

Gene list: HP_BILATERAL_MICROPHTHALMOS
Bilateral microphthalmos. A developmental anomaly characterized by abnormal smallness of both eyes. [https://orcid.org/0000-0002-0736-9199]
Exact source: HP:0007633
